ceramide glucosyltransferase activity
Canis lupus familiaris, Gene Ontology annotations

Catalysis of the reaction: an N-acylsphing-4-enine + UDP-alpha-D-glucose = a beta-D-glucosyl-(1<->1')-N-acylsphing-4-enine + H+ + UDP.

Identifier: GO:0008120
Parent terms: is a UDP-glucosyltransferase activity
Aspect: molecular function
Evidence codes: IBA biological aspect of ancestor; IEA electronic annotation

Genes annotated directly (1):
- UGCG (UDP-glucose ceramide glucosyltransferase): enables, IEA; IBA
